16210406-tableS4
Homo sapiens, Harmonizome dataset GeneSigDB Published Gene Signatures

Study: PMID:16210406
Link: http://genesigdb.org/genesigdb/signaturedetail.jsp?signatureId=16210406-tableS4
Set type: PubMedID
Association: gene-PubMedID associations by PubMedID of publication reporting gene signature
Measurement: association by data aggregation

Genes (28):
- ADAM28 (ADAM metallopeptidase domain 28)
- ADGRA3 (adhesion G protein-coupled receptor A3)
- ALCAM (activated leukocyte cell adhesion molecule)
- AREG (amphiregulin)
- ATP9A (ATPase phospholipid transporting 9A)
- CRHBP (corticotropin releasing hormone binding protein)
- CYYR1 (cysteine and tyrosine rich 1)
- DSG2 (desmoglein 2)
- DST (dystonin)
- EMP1 (epithelial membrane protein 1)
- ERG28 (ergosterol biosynthesis 28 homolog)
- FLT3 (fms related receptor tyrosine kinase 3)
- FSTL1 (follistatin like 1)
- IGFBP7 (insulin like growth factor binding protein 7)
- ITGA9 (integrin subunit alpha 9)
- LAPTM4B (lysosomal protein transmembrane 4 beta)
- LRP6 (LDL receptor related protein 6)
- MMP28 (matrix metallopeptidase 28)
- PILRB (paired immunoglobin like type 2 receptor beta)
- PON2 (paraoxonase 2)
- PTPRD (protein tyrosine phosphatase receptor type D)
- SELENOP (selenoprotein P)
- SLC16A14 (solute carrier family 16 member 14)
- SV2A (synaptic vesicle glycoprotein 2A)
- TM6SF1 (transmembrane 6 superfamily member 1)
- TM7SF3 (transmembrane 7 superfamily member 3)
- TNFRSF21 (TNF receptor superfamily member 21)
- TRO (trophinin)
